Organism: Danio rerio
Source: FishEnrichr library Phenotype GeneRIF
Set type: genes linked to the term through PubMed papers that mention both

Genes (10):
- pax5 (paired box 5)
- oc90 (otoconin 90)
- aldh1a3 (aldehyde dehydrogenase 1 family, member A3)
- vhl (von Hippel-Lindau tumor suppressor)
- aldh1a2 (aldehyde dehydrogenase 1 family, member A2)
- trpv4 (transient receptor potential cation channel, subfamily V, member 4)
- sox10 (SRY-box transcription factor 10)
- atp1b3a (ATPase Na+/K+ transporting subunit beta 3a)
- fgf5 (fibroblast growth factor 5)
- otx1 (orthodenticle homeobox 1)

Set: macula
